GO term: negative regulation of intrinsic apoptotic signaling pathway
Species: Macaca mulatta
Database: Gene Ontology annotations
Description: Any process that stops, prevents or reduces the frequency, rate or extent of intrinsic apoptotic signaling pathway.
Identifier: GO:2001243
Synonyms: negative regulation of intrinsic apoptotic pathway; negative regulation of intrinsic apoptotic signalling pathway; negative regulation of mitochondrial-mediated apoptotic pathway
Parent terms: is a negative regulation of intracellular signal transduction; is a negative regulation of apoptotic signaling pathway; is a regulation of intrinsic apoptotic signaling pathway
Regulates: negatively regulates intrinsic apoptotic signaling pathway
Child terms with annotated genes: negative regulation of oxidative stress-induced intrinsic apoptotic signaling pathway (21); negative regulation of intrinsic apoptotic signaling pathway in response to osmotic stress (3); negative regulation of intrinsic apoptotic signaling pathway in response to DNA damage (22); negative regulation of endoplasmic reticulum stress-induced intrinsic apoptotic signaling pathway (13); negative regulation of intrinsic apoptotic signaling pathway by p53 class mediator (16); negative regulation of hypoxia-induced intrinsic apoptotic signaling pathway (3); negative regulation of nitrosative stress-induced intrinsic apoptotic signaling pathway (2)
Aspect: biological process
Evidence codes: IBA biological aspect of ancestor; IEA electronic annotation

Genes annotated directly (4):
- NOL3 (nucleolar protein 3): involved in, IBA
- SRC (SRC proto-oncogene, non-receptor tyrosine kinase): involved in, IEA; IBA
- G2E3 (G2/M-phase specific E3 ubiquitin protein ligase): involved in, IBA
- URI1 (URI1 prefoldin like chaperone): involved in, IBA; IEA

Genes annotated directly: involved in, IEA (13):
PINK1, DDX3X, PLAUR, NOC2L, AKT1, BCL2, HYOU1, HERPUD1, PPIF, BCL2L1, MMP9, OPA1, PARL

Further genes annotated to more specific terms (52):
- ACKR3 (atypical chemokine receptor 3)
- AK6 (adenylate kinase 6)
- ATAD5 (ATPase family AAA domain containing 5)
- ATF4 (activating transcription factor 4)
- BAG5 (BAG cochaperone 5)
- BCL2L12 (BCL2 like 12)
- CCAR2 (cell cycle and apoptosis regulator 2)
- CD44 (CD44 molecule)
- CD74 (CD74 molecule)
- CDKN2D (cyclin dependent kinase inhibitor 2D)
- CLU (clusterin)
- CREB3 (cAMP responsive element binding protein 3)
- CTNNB1 (catenin beta 1)
- DDIAS (DNA damage induced apoptosis suppressor)
- DNAJA1 (DnaJ heat shock protein family (Hsp40) member A1)
- EPO (erythropoietin)
- HIF1A (hypoxia inducible factor 1 subunit alpha)
- HSPB1 (heat shock protein family B (small) member 1)
- IL10 (interleukin 10)
- KDM1A (lysine demethylase 1A)
- LRRK2 (leucine rich repeat kinase 2)
- MAPK7 (mitogen-activated protein kinase 7)
- MARCHF7 (membrane associated ring-CH-type finger 7)
- MDM2 (MDM2 proto-oncogene)
- MDM4 (MDM4 regulator of p53)
- NFE2L2 (NFE2 like bZIP transcription factor 2)
- NME5 (NME/NM23 family member 5)
- NONO (non-POU domain containing octamer binding)
- PARK7 (Parkinsonism associated deglycase)
- PPEF1 (protein phosphatase with EF-hand domain 1)
- PPIA (peptidylprolyl isomerase A)
- PRKN (parkin RBR E3 ubiquitin protein ligase)
- PTGS2 (prostaglandin-endoperoxide synthase 2)
- PTPN1 (protein tyrosine phosphatase non-receptor type 1)
- PYCR1 (pyrroline-5-carboxylate reductase 1)
- RACK1 (receptor for activated C kinase 1)
- SIRT1 (sirtuin 1)
- SNAI1 (snail family transcriptional repressor 1)
- SNAI2 (snail family transcriptional repressor 2)
- SOD2 (superoxide dismutase 2)
- SYVN1 (synoviolin 1)
- TAF9 (TATA-box binding protein associated factor 9)
- TAF9B (TATA-box binding protein associated factor 9b)
- TMBIM6 (transmembrane BAX inhibitor motif containing 6)
- TMEM161A (transmembrane protein 161A)
- TRIAP1 (TP53 regulated inhibitor of apoptosis 1)
- TRIM32 (tripartite motif containing 32)
- WFS1 (wolframin ER transmembrane glycoprotein)
- WNT1 (Wnt family member 1)
- XBP1 (X-box binding protein 1)
- YBX3 (Y-box binding protein 3)
- ZNF385A (zinc finger protein 385A)
